Kinase: MNK2 (MAPK interacting serine/threonine kinase 2)
Species: Homo sapiens
Database: KEA3, The Kinase Library library
Content: substrates predicted from peptide-array kinase motifs

Predicted substrates (890):
MBD4 HID1 EIF4G1 BICDL2 DUSP7 PML BTK FAM47A SPAG1 GAS2L1 LARP1 ADD1 ALKBH5 NUSAP1 KMT2B ERN1 ZBTB44 MKI67 H3-3B TRA2B IQGAP3 CAMSAP2 ARHGAP17 SMARCC1 WNK1
SH3RF3 MAP7D3 CIC DDX39A NOX5 IL2RA SLC66A2 CLASP1 TPX2 LRP2 YWHAG BCR PTPN22 FHOD3 MAPKAP1 MTMR14 DR1 PARP10 ASPM SMARCB1 TCEAL1 RAB11FIP5 MSANTD4 XIRP2 POLR3C
GABRB1 DCUN1D5 DNTTIP1 PCNT WT1 NOLC1 FHDC1 GRIN1 CCDC86 HMGN1 PPIP5K2 CD248 MACF1 ARID1B NBEAL1 HIVEP1 PKD2 CDC42BPA SECISBP2L GPR15 H4C13 FGD6 RGS18 JPH1 GRAMD1B
OXR1 MLXIPL CDC25A SRBD1 ZC3H11B TUSC2 CALD1 KAT5 IFI16 NAA38 RNF223 SH3RF1 ATAD2 SCN5A GFAP SLA2 PA2G4 ZFP91 RASAL2 CTNNB1 SRRM1 GRID2IP STXBP5 TFAP2A RGCC
RIPOR2 SGO2 H4C5 RXRA NUCKS1 LRRC47 RIPOR1 FOSL1 PALM2AKAP2 CBFA2T3 P3H3 MAGI3 CRACR2B EFR3B GRM7 ATOSB BTBD7 KCMF1 MARCKS ZNF562 PLEK IER2 DLG5 PLEKHG1 H3C7
CLK3 KCNQ2 H1-4 SHROOM2 PDE4D TPR PABIR1 FHOD1 SLC4A4 SPN DEPDC1B FBXO41 RBM8A PNPO RIMS3 PCM1 PATJ PPP1R13B RBM34 DMXL1 TRPC6 APOBEC3B KIF7 FIGNL1 SYMPK
ANKRD33B CPAP OSBPL10 WDR13 PRRC2C S1PR4 TTN RAPH1 HPS5 PLEKHG3 MAST4 WASHC2A SPECC1L ATRX TOMM34 MLLT3 NUP133 TRA2A PEX1 BCLAF1 PRKAR2A MEFV NPR1 UTP20 LIPE
ZNF687 IRF2BP2 SSH3 RAI1 PPHLN1 RERE KIF4A SRSF10 BRPF1 KIF13B LAMTOR4 IRS2 EHBP1L1 ABCB1 ATP8B1 SYNPO2 PPP1R13L RHOA BLTP1 PIM1 TTBK2 TACC1 H3C14 GLI1 CFTR
CHN2 BAG6 RTF1 FTSJ3 PREX1 PELI1 ORAI1 PRKAG2 REM2 KCNK9 CYTH2 ZNF787 ESR2 GABRB3 BMP2K REM1 SNAI2 SSTR5 MARCKSL1 PRKD1 SRRM2 STIM1 MISP3 YWHAB PRKD3
ARHGAP26 MTUS1 ARHGEF26 H4C15 EML3 LIMK2 PRP4K CCDC120 PIMREG PFKFB2 ERRFI1 WDR44 DSP GTF2I RAP1B DENND4A MELK ARID1A KRI1 PHIP PPP1R18 ATAD5 IRS1 BEST1 GRN
SYNPO TWIST1 API5 MAST2 DDX20 MYBPC3 NF1 PKP3 SLC43A2 PROM2 NSD2 BPTF RAP1GAP2 NCAPH PHLDB2 PPP1R12A MAPRE2 DUSP16 BAZ2A HMGB2 H4C8 ITPRID2 UACA P2RY2 MORC3
TACC3 MAGED2 LIMCH1 AGAP2 GTSE1 PTPDC1 LRPAP1 PARD3 SLC14A2 TAF15 AQP2 MYB MAP3K7 EZHIP NELFA SLIRP ARHGAP21 TP53BP1 LTF NOXO1 SH2D3C CCNYL1 DDA1 YWHAZ ITGB1BP1
PDE3A KCNC4 MTMR10 H3C2 DEPTOR TAB1 RAPGEF1 SYNM DENND2B MICAL1 H4C4 HDAC8 KIF2A ANKRD34B CRYBG1 PPP1R12B EPB41 PPP2R5D NEO1 TNNI3 STIM2 NAV2 KNL1 PDE4DIP AURKB
HUWE1 PLEKHN1 SMCHD1 PDE3B TNIK MYO5A VANGL1 AMPD2 NIBAN1 SYNE4 AKAP12 EIF4ENIF1 RHBDF2 SH3PXD2A VRK1 VTN PAK5 HLCS CDC27 LIMK1 KCNA1 PHETA1 KIF20B TOR4A LATS2
GRHL1 PHF2 GPR161 FBH1 MORC2 ITGB3BP RAPGEF6 SRSF12 PALB2 H2BC3 KIF20A MYO7B HMGXB4 RAP1A FMNL2 FAM131B MAP3K2 SRC PHC2 WNK2 CASR PRRT3 ASXL2 DSN1 MAP2
SPEG PLIN5 MARK2 RIN1 H3C3 PITPNB WDR81 RASSF8 ESR1 RRP8 RPP38 KRAS RNF111 PFKP MYD88 POU5F1 PLEKHG2 AJUBA SRSF7 EI24 KATNA1 MIIP DOT1L PPP2R5A SPAG9
RIMS1 EPB41L4B SGO1 CAMK2D DEPDC7 DPYSL5 LYST SIPA1L1 POU2F3 SF1 ZHX3 CKAP2 HSD17B11 TNS1 H4C1 SLC18B1 H3C10 HMGN5 SRSF8 CEP170 RMI1 TTC7A RGS3 TBC1D1 LMO7
PLCB2 RASGRF1 SRCIN1 RBSN SENP2 PPP2R5C KIAA1217 RND3 MAP7D1 PHKA2 IMMT TGFB1I1 PANK2 MLLT6 IRAG1 SETD2 CEP170B ZNF609 MYL11 SLF2 DARS1 AKAP17A GTF3C1 RPS6 FOXO1
TMEM217 ARSB SELL MICAL3 APC HBP1 UNC45A USP13 CASP9 SON PRDM2 PRKDC DENND4C RBM15 ALDOC H3C11 KCNJ13 KDM1A MEPCE ATP1A1 PHACTR2 AFAP1L2 CAAP1 KIAA1671 NOL8
SOX9 CHERP KSR1 BRD1 SORBS2 CASKIN1 CTPS1 SCAF1 RBM14 SNUPN MYCT1 YJU2B KCNJ16 TP53RK MYBBP1A ARRB1 MEX3C UVRAG GMIP NKD2 CDKN1B DENND2C KDM3A TBXA2R RPL28
SVIL LRCH3 RPL34 SPECC1 CENPA NCF1 MAP3K11 EPSTI1 NOP2 ABLIM3 ASH1L ILDR1 RASGRP2 SACK1B SYTL2 PTPN12 CRACD IRF2BPL ARHGAP23 PLXNB1 SGPP1 RALA BAZ1A EPS8L2 VDR
STRADA ILF3 CHAF1A KLC2 DDX54 RASSF1 PYGO2 FXYD1 TP53BP2 TNRC6B FARP1 PPP1R12C NADK ADGRG7 MAP4K1 MEX3D PLPP6 LMNA DNPEP PTPN14 DMTN SAMSN1 WDR43 POU2F1 ZFP36L1
H3C8 ARID4A ARHGEF17 CLIP4 CBX3 KCNN2 ARHGEF18 LHX2 EPPK1 CBY1 RAB13 GPSM2 CDCA2 ZC3H11A DUSP9 USP40 RIPOR3 GANAB STAR H3C15 BCAR3 ZC3HAV1 KIT H3C1 ATXN2
MOCOS SF3B1 SETD5 UBR5 PDLIM2 PPP1R16B PIP5K1C RAI14 SIPA1L3 MTF2 ADD3 SBNO1 H3C6 BAD SYNE2 RAB11FIP3 JMJD6 CLOCK PRKD2 ALPK3 KIF23 DOCK2 CDK13 H3-3A SCN7A
NUFIP2 EXOC1 RALGPS2 MB21D2 MLPH GUCA1B SEPTIN1 RGS9 USP6NL H4C3 CDC25B H4C6 ELFN2 GCC1 WDFY3 SET NFATC2 SCYL2 KCNK2 FOXP3 ZNF561 AURKC DUOX1 PCLO PLCL2
DGKZ BAHD1 KANK1 SLC8B1 SACK1H MDC1 CEP128 ARHGAP6 MYLK ZMYM4 ADGRG2 HELLS RREB1 PTK2B EXOC2 H4C11 TRIM22 SYT6 TMEM163 RASGRP3 SUPT16H ADRB2 LIN9 GYS1 CIITA
ETV1 NIFK SHKBP1 CCDC9 HDAC6 CDCA8 SRI CHRND SCAF11 IFRD1 FOXN2 RBM15B EPB41L2 DOCK8 H4C9 PRICKLE3 WASHC2C H4C12 GRK7 TACSTD2 HTT AKAP13 PIGB EVI5 FRYL
HERC1 FBXO22 GPATCH8 CAMK2A CTDSPL2 KIF3A CAMSAP1 PHACTR4 PKLR OBSCN MIDEAS BLTP2 SYNE1 GAB3 KAT6A FCHSD2 OSBPL3 IL1A DGAT1 ZRANB1 PLPP7 NGEF H3C4 SUCO METAP2
PLCL1 CDK17 RGL2 ARHGEF7 BNC1 IGF2BP3 NFIX SYTL1 MAP4K3 ALDH18A1 MYO10 ARHGAP10 PKN2 CBX5 CREBZF DOCK5 ASPHD1 TTF1 ATR H3C12 DHX38 OSBPL5 HJURP PFKFB3 CHKB
WNK4 TRIM2 DENND1B RSRC2 MATR3 ZNF212 GRWD1 SBSPON ABHD15 MYO9B GTF3C2 NUMA1 ANKRD34A GATA3 SIK3 BAG4 NOP56 SRSF1 CAMK2G EMSY WASF2 SUN1 DLGAP1 RBM17 NHERF1
EPS15 CREB1 SCRIB FMNL3 MAP4K4 RIMS2 DGUOK H4C14 THEMIS2 NAB2 INCENP CAPN1 FRMD4B GRIK1 CAPN2 NELFE AVL9 KIF1C RRAD KCNK12 F2RL1 TNFRSF11A PPFIBP1 PKD1 PPM1H
TTC39B SCAF4 LRFN4 EPS8L3 KIF2C DCLRE1A TRPS1 CASKIN2 AEBP2 RUNDC3A FOSL2 CDK9 SYNJ1 NHS TKFC SEPTIN2 DEPDC5 PBRM1 PRKAR2B RPTOR PLEKHA6 CARMIL2 CDK6 H4C2 POLR1E
THRAP3 BAIAP2L2 SACK1E PATL1 MAP4K2 LEMD2 AKAP9 ABL1 VIPR1 ARHGAP9 MYO1D RAF1 TICRR NEDD4 PAK6 KCNK3 RGS10 DAPK3 VPS13D MAP1S CDCA5 PAK4 RTN4 KDM5A PHF14
MINK1 KDM3B MPRIP SRSF2 PLD1 KCNH2 NET1 ETV5 TASOR MVD TFAM PPP1R10 RSBN1 CUX1 ATG16L1 PCF11 VAV2 NHSL3 RASAL3 TESK2 GIT2 KMT2A FNIP1 ENSA BOK
PLK1 PKP1 CACNA1C RHBDF1 POLA1 GAS7 DENND6A PCNX1 SPIN1 DTL TLN1 H3C13 PPIA BBX ARHGAP45 SIPA1 SMAP2 CDK12 ATF1 KIF11 CLDN23 SPIRE1 STK11 FXR2 DUSP11
DLC1 NFATC4 CCDC88B PHKB UBE2O TP73 TIAM1 PFN1 CDCA7 NDC80 GATA4 SETD1A HMGB1 GJD2 XAF1
